Organism: Caenorhabditis elegans
Source: WormEnrichr library GO Biological Process GeneRIF
Set type: genes linked to the term through PubMed papers that mention both

Genes (14):
cdc-48.1, sea-1, daz-1, mpk-1, mep-1, cul-2, puf-8, cyn-4, mel-46, wdr-5.1, xol-1, fbf-1, elt-1, tra-1

Set: hermaphrodite germ-line sex determination (GO:0040021)
